regulation of metabolic process (GO:0019222)
Mus musculus, miEAA, GO Annotations indirect mature

microRNAs (17):
mmu-miR-466f-3p mmu-miR-7b-5p mmu-miR-199a-5p mmu-miR-669c-3p mmu-miR-324-3p mmu-miR-124-5p mmu-miR-467f mmu-miR-181a-5p mmu-miR-149-5p mmu-miR-343 mmu-miR-466i-3p mmu-miR-204-5p mmu-miR-3473c mmu-miR-7033-5p mmu-miR-223-3p mmu-miR-340-5p mmu-miR-466q
